Organism: Homo sapiens
Source: Human Phenotype Ontology gene annotations

Genes with this phenotype in their diseases (47):
- ACP5 (acid phosphatase 5, tartrate resistant): Spondyloenchondrodysplasia with immune dysregulation (OMIM:607944)
- ARSB (arylsulfatase B): mucopolysaccharidosis type 6 (OMIM:253200)
- ASCC3 (activating signal cointegrator 1 complex subunit 3): intellectual developmental disorder, autosomal recessive 81 (OMIM:620700, 1/11)
- BGN (biglycan): X-linked spondyloepimetaphyseal dysplasia (OMIM:300106)
- CASR (calcium sensing receptor): neonatal severe primary hyperparathyroidism (OMIM:239200)
- CLCN5 (Cl-/H+ antiporter 5): X-linked recessive hypophosphatemic rickets (OMIM:300554); Dent disease type 1 (OMIM:300009)
- COL10A1 (collagen type X alpha 1 chain): Schmid metaphyseal chondrodysplasia (OMIM:156500, 1/1); Metaphyseal chondrodysplasia, Schmid type (ORPHA:174, very frequent)
- COL2A1 (collagen type II alpha 1 chain): spondylometaphyseal dysplasia, 'corner fracture' type (OMIM:184255, 8/8); Torrance type platyspondylic dysplasia (OMIM:151210, 2/2); spondyloepimetaphyseal dysplasia, Strudwick type (OMIM:184250); 1 more
- COMP (cartilage oligomeric matrix protein): Pseudoachondroplasia (ORPHA:750, frequent); pseudoachondroplasia (OMIM:177170, 5/6)
- CYP27B1 (cytochrome P450 family 27 subfamily B member 1): vitamin D-dependent rickets, type 1A (OMIM:264700)
- CYP2R1 (cytochrome P450 family 2 subfamily R member 1): vitamin D hydroxylation-deficient rickets, type 1B (OMIM:600081)
- DDRGK1 (DDRGK domain containing 1): spondyloepimetaphyseal dysplasia, Shohat type (OMIM:602557); Spondyloepimetaphyseal dysplasia, Shohat type (ORPHA:93352, occasional)
- DNAJC21 (DnaJ heat shock protein family (Hsp40) member C21): Shwachman-Diamond syndrome (ORPHA:811, occasional)
- DYM (dymeclin): Smith-McCort dysplasia 1 (OMIM:607326, 1/1)
- EFL1 (elongation factor like GTPase 1): Shwachman-Diamond syndrome 2 (OMIM:617941, 4/4); Shwachman-Diamond syndrome (ORPHA:811, occasional)
- EXOC6B (exocyst complex component 6B): spondyloepimetaphyseal dysplasia with joint laxity, type 3 (OMIM:618395)
- FGFR3 (fibroblast growth factor receptor 3): thanatophoric dysplasia type 2 (OMIM:187601); thanatophoric dysplasia type 1 (OMIM:187600)
- FN1 (fibronectin 1): spondylometaphyseal dysplasia, 'corner fracture' type (OMIM:184255, 8/8); Spondylometaphyseal dysplasia, 'corner fracture' type (ORPHA:93315, very frequent)
- GINS3 (GINS complex subunit 3): Meier-Gorlin syndrome 9 (OMIM:621512, 1/1)
- GPX4 (glutathione peroxidase 4): spondylometaphyseal dysplasia, Sedaghatian type (OMIM:250220)
- IARS2 (isoleucyl-tRNA synthetase 2, mitochondrial): cataract-growth hormone deficiency-sensory neuropathy-sensorineural hearing loss-skeletal dysplasia syndrome (OMIM:616007, 1/1)
- IDH1 (isocitrate dehydrogenase (NADP(+)) 1): Metaphyseal chondromatosis with D-2-hydroxyglutaric aciduria (ORPHA:99646, very frequent)
- KIF22 (kinesin family member 22): Spondyloepimetaphyseal dysplasia with joint laxity, leptodactylic type (ORPHA:93360, frequent); spondyloepimetaphyseal dysplasia with multiple dislocations (OMIM:603546)
- LBR (lamin B receptor): regressive spondylometaphyseal dysplasia (OMIM:618019, 1/1)
- LPIN2 (lipin 2): Majeed syndrome (ORPHA:77297, very frequent)
- MATN3 (matrilin 3): multiple epiphyseal dysplasia type 5 (OMIM:607078)
- MMP13 (matrix metallopeptidase 13): Spondyloepimetaphyseal dysplasia, Missouri type (ORPHA:93356, frequent)
- MMP9 (matrix metallopeptidase 9): metaphyseal anadysplasia 2 (OMIM:613073, 2/2)
- NANS (N-acetylneuraminate synthase): spondyloepimetaphyseal dysplasia, Genevieve type (OMIM:610442)
- NEK1 (NIMA related kinase 1): orofaciodigital syndrome II (OMIM:252100, frequent)
- NKX3-2 (NK3 homeobox 2): spondylo-megaepiphyseal-metaphyseal dysplasia (OMIM:613330, 3/3)
- PCYT1A (phosphate cytidylyltransferase 1A, choline): Spondylometaphyseal dysplasia-cone-rod dystrophy syndrome (ORPHA:85167, very frequent); spondylometaphyseal dysplasia-cone-rod dystrophy syndrome (OMIM:608940, 8/8)
- PEX5 (peroxisomal biogenesis factor 5): rhizomelic chondrodysplasia punctata type 5 (OMIM:616716, 1/4)
- PHEX (phosphate regulating endopeptidase X-linked): X-linked dominant hypophosphatemic rickets (OMIM:307800)
- PRKG2 (protein kinase cGMP-dependent 2): acromesomelic dysplasia 4 (OMIM:619636, 1/2)
- PTH1R (parathyroid hormone 1 receptor): Eiken syndrome (ORPHA:79106, frequent)
- QRICH1 (glutamine rich 1): Ververi-Brady syndrome 1 (OMIM:617982, 2/2)
- RAB33B (RAB33B, member RAS oncogene family): Smith-McCort dysplasia 2 (OMIM:615222, 1/1)
- RMRP (RNA component of mitochondrial RNA processing endoribonuclease): Metaphyseal Dysplasia without Hypotrichosis (OMIM:250460, 2/2)
- SBDS (SBDS ribosome maturation factor): Shwachman-Diamond syndrome (ORPHA:811, occasional)
- SIK3 (SIK family kinase 3): spondyloepimetaphyseal dysplasia, Krakow type (OMIM:618162, 2/2)
- SLC17A5 (solute carrier family 17 member 5): free sialic acid storage disease, infantile form (OMIM:269920)
- SLC34A3 (solute carrier family 34 member 3): hereditary hypophosphatemic rickets with hypercalciuria (OMIM:241530)
- SLC35D1 (solute carrier family 35 member D1): schneckenbecken dysplasia (OMIM:269250)
- TONSL (tonsoku like, DNA repair protein): SPONASTRIME dysplasia (ORPHA:93357, frequent); spondyloepimetaphyseal dysplasia, sponastrime type (OMIM:271510, 8/9)
- TRPV4 (transient receptor potential cation channel subfamily V member 4): metatropic dysplasia (OMIM:156530, 7/21)
- VDR (vitamin D receptor): vitamin D-dependent rickets, type 2A (OMIM:277440)

Further genes annotated to more specific terms (7):
CFAP410 CSPP1 GNPNAT1 KIAA0586 RPL13 RSPRY1 SRP54

Phenotype: Metaphyseal irregularity
Irregularity of the normally smooth surface of the metaphyses.
Identifier: HP:0003025
Synonyms: Frayed, irregular metaphyses; Frayed, irregular, metaphyses; Irregular metaphyses; Irregular wide portion of a long bone; Metaphyseal fraying; Metaphyseal irregularities
Parent terms: is a Abnormal metaphysis morphology
Child terms with annotated genes: Upper-limb metaphyseal irregularity (4); Irregular, rachitic-like metaphyses (3); Lower-limb metaphyseal irregularity (11)
